Organism: Arabidopsis thaliana
Source: Gene Ontology annotations
Aspect: biological process
Evidence codes: IBA biological aspect of ancestor

Genes annotated directly (3):
- ETFBETA (electron transfer flavoprotein beta): involved in, IBA
- IBR3 (acyl-CoA dehydrogenase-like protein): involved in, IBA
- ETFALPHA (electron transfer flavoprotein alpha): involved in, IBA

GO term: fatty acid beta-oxidation using acyl-CoA dehydrogenase
A fatty acid beta-oxidation pathway in which the initial step of each oxidation cycle, which converts an acyl-CoA to a trans-2-enoyl-CoA, is catalyzed by acyl-CoA dehydrogenase; the electrons removed by oxidation pass through the respiratory chain to oxygen and leave H2O as the product. Fatty acid beta-oxidation begins with the addition of coenzyme A to a fatty acid, and ends when only two or three carbons remain (as acetyl-CoA or propionyl-CoA respectively).
Identifier: GO:0033539
Parent terms: is a fatty acid beta-oxidation
